Transcription factor: HOXD12 (homeobox D12)
Species: Homo sapiens
Database: ChEA3 tissue library, endocrine glands
Content: genes co-expressed with the factor in samples of this tissue

Co-expressed genes (300):
TFAP2D, RP11-56P9.4, DEFB115, RP11-408E1.1, AC004062.2, AP000889.2, PUDPP3, RP11-747E23.1, CTD-2272G21.1, RP11-179G8.1, MTCO3P10, RP11-10A7.1, CCNJP1, LARP1BP3, RP11-440L16.1, RP11-111A24.1, RP11-38O14.6, CFTRP2, OR2AS1P, RP1-60G11.1, RP11-56P9.6, GAPDHP56, MRM3P1, KRTAP9-9, RRM2P4,
UBE2V1P11, HIGD1AP2, RP11-380N8.6, RP11-702C7.2, CUL4AP1, RP11-617O8.1, RPS26P30, OR2G2, OR4X2, KRTAP21-4P, MTCO2P18, LRRC34P2, NDUFS5P6, RP11-432M8.10, RP11-662I13.1, RP4-657M3.2, GLYATL3, OR4V1P, BCRP9, RP1-21P18.1, RPL12P48, OR10A3, BNIP3P2, CTD-2345H1.1, RP11-457D20.1,
OR6N1, HSPA8P13, MRGPRX4, XTBD1P3, XXBAC-BPG299F13.16, EEF1A1P40, RP11-252O18.2, RP11-385N17.3, OR5M14P, RP11-33E15.1, NR1H5P, HCFC2P1, ADAM24P, RPL13AP, TPT1P8, RP3-377O6.2, OR4D7P, AC019178.2, IGHVII-30-1, OR4D11, FUNDC2P3, CTD-2128F4.1, OR5AP2, MTND1P35, RP11-688D15.2,
OR3B1P, RP4-539M6.18, CTD-2545G14.2, USP17L21, AC004866.3, RP11-573G6.2, CYCSP22, SLC20A1P3, RP11-493E3.2, AC010967.1, AC114973.1, RP11-89M20.1, MTND1P31, ABC9-43961700F1.1, CTB-147N14.7, FXYD6P3, OPN1MW2, OR6C64P, RP11-143E21.1, RP11-432M8.15, RP11-646E18.3, TPRX1P1, RP11-419N10.6, ARL2BPP6, PIGCP2,
FAM197Y1P, RP11-753E22.3, RP13-313G19.2, UNCX, RP3-393B19.1, RP4-639J15.2, OR10J8P, OR5M9, NDUFS5P3, MTCYBP8, TOMM22P3, IQCF6, KB-1582A10.1, DUTP5, RP11-304C16.2, GNAI2P1, RP5-964H19.2, IGLVIV-66-1, KRT16P5, H2BW1, AC104698.2, ABHD17AP8, RP11-32B5.5, RP11-227H4.1, AC013442.1,
VN1R68P, CYCSP20, RP11-1109M24.12, KRTAP4-3, RP11-113D6.9, CTC-661I16.2, HIGD1AP4, OR4A13P, MTCO1P49, RP11-769N22.2, HMGN1P16, OR4D2, AC109638.1, FGFR3P1, RPL31P59, SNRPGP6, CYCSP44, MTCO3P4, RP11-348M3.6, RP11-485B17.12, RP11-75N20.2, RP11-796L2.1, OR4C11, HMGN1P32, LLNLF-191E4.2,
MTND2P25, FAM166AP9, VN1R8P, AC074033.1, RARRES2P8, RP11-529A4.16, RP11-72M10.8, CTB-47B8.4, PRY, RP1-138A5.2, RP11-317P15.6, RP3-450M14.1, RP1-202I21.3, OR6C71P, RPS29P26, RP11-15J23.1, RP11-424E7.5, SUMO2P4, KRTAP4-5, OR7A11P, CTB-187L3.1, RP11-169E6.3, RP11-79M21.3, CTD-3093M3.1, MTCYBP9,
SERPINA7P1, UBA52P9, RP11-107P7.2, RP13-644M16.3, IGHV3-32, UGT2A2, RP1-203C2.2, RP11-386B13.1, RP11-80F22.16, TSPY12P, GNG5P5, CTD-2377D24.2, XXBAC-B33L19.10, DUXAP2, OR51A2, BRD9P1, AC023274.4, COX6CP8, IGHD3OR15-3A, IGHD3OR15-3B, LA16C-17H1.3, OR5BN2P, RP11-488I4.2, RBMY2XP, ANKRD36P1,
RP11-154D9.1, CTD-2200P10.3, GS1-466O4.2, RP4-785J1.1, MARK2P10, ABC12-47043100G14.2, ABC8-43014700C16.1, ABHD17AP7, AC005042.1, AC005626.3, AC005794.1, AC006070.12, AC006133.3, AC006160.8, AC006328.1, AC006335.10, AC006335.6, AC006366.3, AC006390.4, AC006445.1, AC006499.9, AC006989.2, AC007115.3, AC007322.1, AC007322.5,
AC007322.7, AC007742.3, AC007967.2, AC007967.4, AC008622.1, AC008641.1, AC008834.2, AC009121.1, LINC03052, AC009491.2, AC009892.2, AC009947.2, AC009963.4, AC009969.1, AC010086.5, AC010141.6, AC010141.8, AC010154.2, AC010492.4, AC010518.2, AC010518.3, AC011380.1, AC012005.2, AC012306.2, AC012363.1,
AC015818.6, AC016734.1, AC017019.1, AC018902.1, AC022210.1, AC026449.1, AC055866.1, AC063956.1, AC063956.2, AC069499.1, AC073130.2, AC078974.2, AC087499.8, AC087651.1, AC087651.2, AC091304.1, AC092601.1, AC092628.3, AC097463.2, AC098784.1, AC103563.6, AC104581.1, AC105009.1, AC114755.2, AC126407.1,
AC127391.3, AC133104.2, AC137675.1, AF196972.10, AF228730.5, AF254982.2, AL049872.1, AL133475.1, AL135842.1, AL138751.1, AL158839.1, AL162426.1, AL353997.11, AL356135.1, AL645922.1, AP000457.2, AP000567.27, AP001506.1, AP001888.1, AP006294.2, BPY2, BPY2B, BPY2C, BPY2DP, BTG4P1
